Organism: Caenorhabditis elegans
Source: Alliance of Genome Resources curated wild-type expression

Genes expressed here (7):
- baz-2 (Bromodomain adjacent to zinc finger domain protein 2): (Nematoda Life Stage, in situ reporter) PMID:10850666
- egl-18 (Putative transcription factor egl-18): (Nematoda Life Stage, in situ reporter) PMID:11532911
- egl-20 (Protein Wnt): (Nematoda Life Stage, in situ reporter) PMID:10619031
- elt-6 (Transcription factor elt-6): (Nematoda Life Stage, in situ reporter) PMID:11532911
- plx-2 (Plexin-2): (Nematoda Life Stage, in situ reporter) PMID:22197242
- ten-1 (EGF-like domain-containing protein;Teneurin-1;Tox-GHH domain-containing protein): (Nematoda Life Stage, in situ reporter) PMID:15936327
- vab-1 (Ephrin receptor 1): (Nematoda Life Stage, in situ reporter) PMID:22197242

Structure: P9/10R
Cell of lineage ABprapapap, born in embryo, one of a group of postembryonic blast cells for ventral cord motorneurons, ventral hypodermis, vulva, male preanal ganglion; ventral hypodermis in L1.
Identifier: WBbt:0004411
Synonyms: ABprapapap
Parent terms: is a embryonic cell; is a ventral cord blast cell
